PRDM5 human tf ARCHS4 coexpression
Homo sapiens, Enrichr library ARCHS4 TFs Coexp

Set type: genes whose expression correlates most with the named gene across public RNA-seq samples
Resource: http://amp.pharm.mssm.edu/archs4

Genes (299):
MIPOL1 ASTN2 PACRGL TBC1D32 PEAK1 CCDC171 SLFN12L RP11-307A17.2 INO80C ZNF814 ALPK1 ERVW-1 LECT2 ZNF280D RP11-453N18.1 CTD-2311M21.2 NOPCHAP1 HNRNPA1P54 AP002962.1 NEDD4 GALR1 KIR3DX1 KLF8 HTN1 SPATA6L
SHISA9 PARP15 B4GALNT2 RP11-455G16.1 ALG11 ATXN3 CYP46A1 ZNF37BP SIGLEC8 RP11-536C10.3 CECR7 RP11-484L7.2 RASEF SPATA17 ZNF667 TPTEP1 CYSLTR1 DRC8 CLLU1 FGGY C12orf76 TIGD1 ZNF519 MTRFR TCAF2
PCSK5 RP5-1063M23.3 RPS4XP5 SULT1B1 EFCAB5 TMC2 SFT2D2 TOGARAM2 WDPCP IGFL4 ANKRD20A19P SZT2 MCF2L2 ORC4 BLOC1S6 GOLGA2P11 NAV3 EFCAB6 FTO IQCF3 CFAP92 GLIPR1L2 SPEF2 KLRD1 FOXL2NB
LHFPL5 TPH2 SRD5A1 MYLK3 PRDM7 REDIC1 KCNB1 ASPA TCAM1P CCDC125 KIAA1328 SUCLG2P4 BET1 SFXN2 RP11-153M7.3 EFHC1 FAM241A EPPIN LDHAL6CP ANKRD20A3P KCNV1 ADAM32 PKD1L2 PCDHA4 OLA1P3
ZNF347 RP11-308D16.2 CMSS1 EFCAB3 HLA-L CATSPERG ROCK1P1 MC2R C2orf92 AMN1 ATP5F1AP10 MRPS5 ZNF562 FAM228B FCRL5 MAGI2 RPAP2 CCDC169 ZDHHC15 ANKUB1 KIAA2012 SLC22A25 ANKRD36BP2 GPR137C RGSL1
MGAT4C GH1 C4BPB ZBTB8B SKINT1L AP4S1 LRRC74B NPFFR1 DELEC1 HYKK GOLGA2P5 CEP43 TPTE2P2 RP5-1000K24.2 BMS1P17 DDHD1 DNM1P51 HTN3 POU5F2 FBXO15 FAM111B OPRM1 PGBD4 XRCC2 CYB5R5
FBXO24 ZNF37A PUS7L C12orf60 GTF2IP7 ATP9B PGBD2 AL023806.1 SSTR2 ZC3H11D SUZ12P1 GSTO2 LINC02898 HTRA4 TCTN1 HSD17B2 ANKLE1 NPAP1 CTD-2554C21.2 CDKL5 SCART1 FGF13 CFAP54 MMS22L RP11-47I22.4
CEP57L1 REXO1L1P TMEM212 TEX9 ADAMTSL3 RP1-76C18.1 STK33 C4orf36 RDH16 TMEM116 AC024560.3 WTIP CA5B INTU CEP89 FOXD4L5 TMEM182 ZNF445 FAM47E F2RL3 GADL1 TTC7B NXNL2 ABCC9 CLN5
ANKEF1 TTC34 TMEM106B ZNF333 MYORG ACOT11 SETMAR RP11-74M13.4 SMAD2 ASB4 CRYBB2P1 TEX35 TRAPPC3L STK3 KYNU ODF2L CCDC148 OR11A1 ARHGAP28 KCNE4 CCDC30 POTEC ZNF471 RP11-124L9.2 AGBL4
PPP5D1P PDP2 ATP10B TCEANC2 PAAF1 FRK SHC4 CAPS2 WHAMMP3 CCDC90B UTS2B DMAC2L CCDC144A PATE4 RP11-646I6.3 ZNF891 ASB3 APOL4 RP11-10O17.1 LCLAT1 FAM221A PPIAL4G DYNAP RP11-9J18.1 RP11-98D18.7
ZNF670-ZNF695 CNTNAP3B DNAH7 MORC4 CYB5R4 CCDC122 GSG1 RP11-226E21.4 MAS1 AC008072.1 CSTPP1 GYG2P1 XAF1 CA5A ZNF780A HELB ABCA9 TMEM213 SPTLC3 RP11-574M7.1 ARL17B PCDHB1 FBXL2 DNAJC10 C2orf81
PLEKHA5 SULT1C5P MTAP AKR1B15 UNC80 RSPRY1 DLEU1 KIF6 RP11-386I23.1 GLB1L3 UGGT2 NUDT9 SHPRH RP11-526A4.1 MBD5 AC156455.2 FSIP2 RP11-749H20.3 SLC14A2 KCNJ5 SH2D6 ZNF480 EFCAB12 ZSCAN30
